# AWAL

Organism: Caenorhabditis elegans
Source: WormBase anatomy annotations

Amphid wing cells, neurons having ciliated sheet-like sensory endings closely associated with amphid sheath

Genes expressed here (64):
- str-260 (Serpentine receptor class r-10;Seven TM Receptor): WBPaper00056274 | enriched, WBPaper00065841
- srh-74 (Serpentine Receptor, class H): WBPaper00050558
- tba-9 (Tubulin alpha chain): WBPaper00036195
- ins-4 (putative insulin-like peptide beta-type 1): WBPaper00058800 | enriched, WBPaper00065841
- str-44 (Seven TM Receptor): WBPaper00056274 | enriched, WBPaper00065841
- odr-4 (Odorant response abnormal protein 4): WBPaper00003063; WBPaper00044965 | enriched, WBPaper00061340
- ceh-58 (Homeobox domain-containing protein): WBPaper00060123 | enriched, WBPaper00061340
- srx-47 (G-protein coupled receptors family 1 profile domain-containing protein): WBPaper00045214
- clh-1 (CBS domain-containing protein): WBPaper00060925
- sra-13 (Serpentine receptor class alpha-13): WBPaper00005965
- pgp-2 (ABC-type xenobiotic transporter): WBPaper00026916; WBPaper00061548
- dsc-1 (Homeobox protein dsc-1): WBPaper00026870
- sra-17 (Serpentine receptor class alpha-17): WBPaper00045214
- ocr-2 (Ion transport domain-containing protein): WBPaper00005350; WBPaper00024918; WBPaper00060815 | enriched, WBPaper00061340; WBPaper00065841
- gpa-5 (Guanine nucleotide-binding protein alpha-5 subunit): WBPaper00003465; WBPaper00024365 | enriched, WBPaper00065841
- dkf-2 (Serine/threonine-protein kinase dkf-2): WBPaper00035080
- tbb-4 (Tubulin beta-4 chain): WBPaper00036195 | enriched, WBPaper00061340
- arr-1 (Beta-arrestin arr-1): WBPaper00025173
- kin-29 (Serine/threonine-protein kinase kin-29): WBPaper00005098
- odr-8 (Ufm1-specific protease): WBPaper00044965
- odr-3 (Guanine nucleotide-binding protein alpha-17 subunit): WBPaper00002917; WBPaper00002996; WBPaper00024365 | enriched, WBPaper00061340; WBPaper00065841
- tra-1 (Sex-determining transformer protein 1): WBPaper00060018
- srab-7 (G protein-coupled receptor;Serpentine Receptor, class AB (Class A-like)): WBPaper00053510
- pkc-1 (Protein kinase C;Protein kinase C-like 1B): WBPaper00025220
- osm-6 (Intraflagellar transport protein 52 C-terminal domain-containing protein): WBPaper00002980 | enriched, WBPaper00061340; WBPaper00065841
- efn-2 (Ephrin RBD domain-containing protein): WBPaper00044067
- trpa-1 (Ion transport domain-containing protein;Transient receptor potential cation channel subfamily A member 1 homolog): WBPaper00029313 | enriched, WBPaper00061340
- mir-124 (ncRNA): WBPaper00035973
- daf-25 (Dauer abnormal formation protein 25): WBPaper00037836
- lgc-41 (Ligand-Gated ion Channel): WBPaper00064696
- ceh-37 (Homeobox domain-containing protein;Homeobox protein ceh-37): WBPaper00060123 | enriched, WBPaper00061340
- ins-1 (Insulin-like peptide INSL5): WBPaper00028757; WBPaper00061548; WBPaper00062350
- arrd-4 (Arrestin C-terminal-like domain-containing protein): WBPaper00060815 | enriched, WBPaper00061340
- gpa-3 (Guanine nucleotide-binding protein alpha-3 subunit): WBPaper00024365 | enriched, WBPaper00065841
- lin-29 (C2H2-type domain-containing protein;Zinc finger transcription factor lin-29): WBPaper00055982
- odr-10 (Serpentine receptor class r-10): WBPaper00002421; WBPaper00004727; WBPaper00024971; 4 more | enriched, WBPaper00065841 | uncertain, WBPaper00046145
- tax-6 (Serine/threonine-protein phosphatase 2B catalytic subunit): WBPaper00005148
- C33A12.4 (TFIP11): WBPaper00024994
- ncs-1 (Neuronal calcium sensor 1): WBPaper00004666 | enriched, WBPaper00061340
- ocr-1 (ANK_REP_REGION domain-containing protein;Ion transport domain-containing protein): WBPaper00005350; WBPaper00060815 | enriched, WBPaper00061340; WBPaper00065841
- lin-41 (Protein lin-41): WBPaper00061922
- tsp-6 (Tetraspanin): WBPaper00062669
- odr-7 (Nuclear hormone receptor family member odr-7): WBPaper00002090 | enriched, WBPaper00061340; WBPaper00065841
- flp-19 (WANQVRF-amide): WBPaper00024197 | enriched, WBPaper00061340
- npr-5 (G-protein coupled receptors family 1 profile domain-containing protein): WBPaper00033064
- gpa-18 (G Protein, Alpha subunit): WBPaper00060815 | enriched, WBPaper00061340; WBPaper00065841
- gcy-2 (pseudo): WBPaper00027174; WBPaper00060815
- nlp-2 (Neuropeptide-Like Protein): WBPaper00059841 | enriched, WBPaper00061340; WBPaper00065841
- gpa-6 (Guanine nucleotide-binding protein alpha-6 subunit): WBPaper00003465; WBPaper00024365; WBPaper00057066; 1 more | enriched, WBPaper00065841
- osm-9 (Ion transport domain-containing protein): WBPaper00002930; WBPaper00060815 | enriched, WBPaper00061340; WBPaper00065841
- srab-9 (Serpentine Receptor, class AB (Class A-like)): WBPaper00024667; WBPaper00053510
- srt-7 (Serpentine Receptor, class T): WBPaper00053510; WBPaper00056274 | enriched, WBPaper00065841
- str-164 (Serpentine receptor class r-10): WBPaper00056274 | enriched, WBPaper00061340; WBPaper00065841
- srt-12 (G protein-coupled receptor;Serpentine Receptor, class T): WBPaper00056274 | enriched, WBPaper00061340; WBPaper00065841
- srd-1 (Serpentine receptor class delta-1): WBPaper00056274 | enriched, WBPaper00061340; WBPaper00065841
- lin-11 (Protein lin-11): WBPaper00004906 | enriched, WBPaper00061340
- ceh-44 (Homeobox protein cut-like ceh-44): WBPaper00060123 | enriched, WBPaper00061340
- str-116 (Serpentine receptor class r-10): WBPaper00056274
- daf-2 (Insulin-like receptor subunit beta;Protein kinase domain-containing protein;receptor protein-tyrosine kinase): WBPaper00045124
- oig-8 (Ig-like domain-containing protein): WBPaper00051345 | enriched, WBPaper00065841
- srx-76 (7TM GPCR serpentine receptor class x (Srx) domain-containing protein): WBPaper00056274
- pnc-1 (nicotinamidase): WBPaper00045161 | enriched, WBPaper00061340
- srab-13 (Serpentine Receptor, class AB (Class A-like)): WBPaper00053510; WBPaper00056274
- spin-3 (Major facilitator superfamily (MFS) profile domain-containing protein): WBPaper00050558

Genes expressed here: WBPaper00024994 | enriched, WBPaper00061340 (4):
cank-26, K07C11.10, nphp-1, Y55D5A.1

Genes expressed here: WBPaper00053510 | enriched, WBPaper00065841 (4):
- srj-21 (Serpentine Receptor, class J)
- srj-22 (Serpentine Receptor, class J)
- srv-34 (G-protein coupled receptors family 1 profile domain-containing protein)
- str-261 (Serpentine receptor class r-10)

Genes expressed here: WBPaper00060123 (21):
ceh-48, ceh-21, ceh-30, ceh-89, dve-1, ceh-41, ceh-38, ceh-54, egl-5, ceh-36, ceh-39, ceh-82, nsy-7, ceh-23, ceh-100, pros-1, ceh-74, ceh-88, ceh-1, zag-1, ceh-79

Genes expressed here: enriched, WBPaper00061340 (415):
cav-1, Y52B11A.3, npp-26, C17H11.2, F42G2.5, unc-83, cutl-26, C17E4.1, aqp-12, daf-16, wdr-60, snf-1, cpn-1, egl-46, C46C11.4, unc-43, asm-1, dyf-7, ifta-2, B0228.1, arrd-1, Y38H6C.24, C23G10.10, igcm-1, mks-6,
eif-2Bbeta, cysl-1, fbxb-106, mfb-1, nhr-197, mnr-1, ift-139, nlp-1, B0457.2, ver-3, tps-2, K09E9.7, asp-13, mks-3, F09E5.12, F02E11.7, tcl-2, cdf-2, nssp-81, F18G5.1, fbxc-20, rgs-2, gst-39, F47G4.5, W04A4.6,
C35E7.2, T22B7.4, T23B3.2, C10E2.1, D2023.3, C01H6.3, C50B8.4, ceh-90, F33A8.7, drd-1, F08F1.9, C40A11.4, dhhc-11, jbts-14, hum-2, T22D1.5, F25H9.2, ZK1236.9, nlp-3, daf-19, cey-4, ZK792.7, osm-5, T23F2.5, Y17G9B.2,
Y43F8C.11, cpg-4, twk-14, cdap-2, elc-2, che-7, K01A12.4, D1053.3, sto-1, T14B1.1, lgc-20, fbxb-70, chd-7, Y71F9AL.6, catp-8, F59B8.1, ist-1, C28G1.2, zchc-1A, T01D3.3, M60.6, nspd-3, R06C1.6, B0250.18, pgal-1,
cls-1, ceh-57, ift-74, F53G12.4, mapk-15, clec-161, mksr-1, Y17G7B.22, R07E5.17, F35C11.4, F18E9.1, cwp-2, hot-4, C04A11.2, egl-43, lelo-3, fmi-1, fbxa-24, hlh-14, C35E7.11, sdz-26, Y6B3B.1, C48B4.3, nlp-68, snt-6,
unc-33, del-2, nekl-1, npr-17, T05G5.5, ceh-62, daf-3, meic-1, F29A7.4, nssp-67, VM106R.1, srlf-9, F55D12.1, his-67, cah-6, F44E5.4, nhr-3, xbx-4, par-5, cutl-29, C39D10.5, ces-1, nlp-45, ech-7, hlh-3,
ift-81, catp-6, C17B7.9, che-2, F18A11.5, fbxb-69, fbxb-19, tmem-138, F47E1.4, efn-4, gtnt-10, srt-42, bbs-4, che-10, T02G5.3, nlp-41, Y39E4B.10, tba-5, daf-7, fbxb-45, fbxb-44, sra-25, E02A10.3, oma-1, dyf-19,
inx-19, Y66D12A.30, nssp-28, ZK682.7, ccep-135, F44E5.5, fbxb-100, osm-12, fbxb-18, C55A6.3, Y56A3A.30, C06E2.2, T18D3.5, rbm-39, col-71, F26G5.1, R01H2.8, ZC13.2, cfim-1, dyf-3, bbs-8, F08C6.5, famh-161, nhr-188, F42C5.9,
nhr-6, taf-5, daf-41, Y17G9B.11, nhr-105, osm-1, F44G4.7, bbs-2, W04A8.3, nhr-198, dnc-4, rip-1, C40A11.6, pch-2, F48E3.9, nssp-1, F09E10.5, gasr-8, ssr-2, C54G6.2, C27A2.7, C34F6.9, hsp-16.48, dro-1, dyf-18,
C08F1.10, magu-2, nlp-50, dgn-1, del-3, F37A4.6, arl-3, K10D6.4, glb-9, F55A4.3, ZK813.5, K05F6.14, trx-4, fbxa-115, srg-7, srab-1, F21C10.3, C03C10.5, mnm-2, F46B6.9, F13E9.11, cyp-13A1, T09A5.14, rund-1, gogo-1,
eri-6, fbxb-107, tkr-3, met-1, cki-1, let-765, ceph-41, ccep-290, sbt-1, tmem-107, glb-25, shk-1, cfap-20, nssp-56, cdh-12, ift-20, arl-6, H06I04.5, bbs-5, tsp-3, fbl-1, fbxa-81, his-40, F09G2.8, rdl-1,
ral-1, rgs-3, cert-1, bbs-9, ilys-1, T27E4.7, guk-1, ptb-1, syd-9, mks-5, nhr-178, Y47G6A.32, rab-28, bbs-1, mks-2, ife-1, talp-3, M04F3.5, nphp-4, bra-1, F49H12.3, W04C9.6, tag-4, vps-13D, sea-2,
cfap-36, erl-1, Y45F10D.15, dyf-1, rpi-2, tbc-7, fkh-8, C43H6.6, Y48C3A.5, C46C11.3, Y17D7B.10, rpi-1, nud-1, K02B12.2, maph-9, B0222.1, F54H5.14, cmk-1, rsp-2, W10D9.1, nhr-52, hsp-90, dyf-17, C08F1.6, ptp-1,
cnnm-1, ZC373.5, T21B4.15, T28F3.5, melo-1, acl-11, dylt-2, xbx-1, C35D10.12, C06E2.1, C14A11.5, tmem-231, mks-1, pud-3, srr-4, wac-1.1, wdr-31, klp-13, T24B8.7, C17E4.19, ifta-1, F30H5.5, fer-1, chd-3, M01D1.12,
olrn-1, F46H5.5, che-13, svop-1, ast-1, Y102A11A.9, arl-13, tmem-218, anoh-1, F13H10.9, T01B10.5, avr-15, Y53G8AM.4, tmem-17, hmg-11, nhr-138, oac-14, W05F2.7, mksr-2, Y73F8A.5, T27A10.2, snt-4, daf-10, semi-1, flp-5,
let-413, fbxb-114, cdkl-1, ZK994.6, tub-1, ZK121.2, ensa-1, T22D1.17, Y48G1C.6, C42D4.18, fbxc-53, eva-1, E01G4.6, ins-18, nhr-196, C18D11.7, F23A7.3, F48E3.6, trpp-11, ZC487.1, Y38H6A.5, arrd-6, amx-1, F38B2.2, K04F10.2,
cutl-24, C17E4.2, T24D5.2, pdl-1, tctn-1, C44B11.1, T02E9.5, ethe-1, F59B10.2, F13E6.2, M04B2.7, F49E12.8, lgc-40, fbxa-206, mab-21

Genes expressed here: enriched, WBPaper00061340; WBPaper00065841 (39):
ZC334.13, C38C5.1, nex-4, nssp-85, K12H6.12, nhr-158, xbx-3, F27C1.11, cbn-1, nhr-216, C13G3.1, B0303.16, dyf-11, T13C2.7, nhr-258, ins-9, str-268, dyf-5, nhr-124, F33E2.5, W02H3.1, T06G6.3, K08H10.10, nhr-30, gpa-13,
F58A6.2, sre-14, dyf-2, nhr-167, che-3, npr-45, ins-3, K01A12.2, F47E1.1, gpc-1, C39B10.1, ZK418.11, che-11, egl-6

Genes expressed here: enriched, WBPaper00065841 (137):
B0252.1 B0294.1 B0432.1 bath-37 C06E2.9 C12D5.4 C13E3.1 C15C7.4 C29F3.7 C30G12.11 C33B4.4 C34D1.4 C39B10.5 che-12 dct-15 droe-4 F10D2.16 F14F9.3 F15B9.8 F15G9.2 F17E9.14 F20G2.6 F58E2.11 fip-6 flp-20
glb-11 glb-12 gly-19 hen-1 hpo-38 ins-14 ins-15 ins-22 ins-24 ins-26 ins-28 ins-30 ins-32 ins-6 irg-1 irg-2 K08C7.4 klf-2 kqt-1 kqt-3 kvs-3 kvs-4 lgc-11 linc-158 linc-56
M02D8.7 M163.5 M6.4 nep-26 nep-4 nhr-157 nhr-159 nhr-222 nhr-275 nhr-277 nhr-36 nhr-37 nhr-76 nhr-99 nlp-23 nlp-61 nssp-2 nssp-24 nssp-25 nssp-43 nssp-49 nyn-3 R02D5.3 R02F11.9 R10F2.4
rga-6 scd-2 sra-26 sra-4 srab-17 srbc-66 srbc-67 srd-12 srd-18 srd-26 srd-27 srd-28 sre-15 sre-20 sre-21 sre-4 sre-5 sre-8 sre-9 srg-10 srg-13 srg-34 srt-13 srt-14 srv-5
srx-15 srx-19 srx-67 srx-68 str-12 str-131 str-145 str-148 str-163 str-171 str-18 str-19 str-227 str-256 str-27 str-8 sul-1 T01G6.10 T09F5.13 T10G3.2 T24E12.10 T25B6.6 txt-3 ugt-30 W01A8.7
W03G1.5 W03G11.8 wdr-54 Y38H6C.8 Y40B10B.1 Y67D8B.2 Y9C9A.5 ZC266.1 ZC487.2 zip-5 ZK185.2 ztf-11

Further genes annotated to more specific terms (3):
- pam-1 (Puromycin-sensitive aminopeptidase)
- pkc-2 (Protein kinase C;Protein kinase C-like 2)
- hda-4 (Histone deacetylase 4)

Identifier: WBbt:0003831
Parent terms: is a lateral ganglion left neuron; is a AWA; is a head neuron; part of amphid left sensillum
Child terms with annotated genes: amphid process (5)
